Organism: Danio rerio
Source: ZFIN single-gene phenotypes, by affected structure or process
Aspect: zebrafish anatomy

Genes whose perturbation gives this phenotype (1):
- sfy: (quality) sfy<kc15> ZDB-PUB-060503-2

Further genes annotated to more specific terms (13):
- spint2 (serine peptidase inhibitor, Kunitz type, 2)
- mab21l1 (mab-21-like 1)
- foxa3 (forkhead box A3)
- cdx1b (caudal type homeobox 1 b)
- foxa1 (forkhead box A1)
- cdipt (CDP-diacylglycerol--inositol 3-phosphatidyltransferase (phosphatidylinositol synthase))
- epg5 (ectopic P-granules 5 autophagy tethering factor)
- hif1ab (hypoxia inducible factor 1 subunit alpha b)
- agr2 (anterior gradient 2)
- klf4 (KLF transcription factor 4)
- scfd1 (sec1 family domain containing 1)
- sdhb (succinate dehydrogenase complex, subunit B, iron sulfur (Ip))
- ttc7a (tetratricopeptide repeat domain 7A)

Phenotype: mucus secreting cell
Identifier: ZFA:0009159
Synonyms: mucous cell
Parent terms: is a cell; part of integument; part of immune system
Child terms with annotated genes: goblet cell (13)
